Gene set: DNA Damage Reversal
Species: Homo sapiens
Database: Harmonizome dataset Reactome Pathways 2024
Link: https://reactome.org/PathwayBrowser/#/R-HSA-73942
Set type: pathway
Association: protein-pathway associations from curated pathways
Measurement: association by literature curation

Genes (8):
ALKBH2 ALKBH3 ALKBH5 ASCC1 ASCC2 ASCC3 FTO MGMT
